# mitochondrial complex IV deficiency nuclear type 1

Organism: Drosophila melanogaster
Source: Alliance of Genome Resources disease annotations
Evidence codes: IEA electronic annotation

A COX deficiency, benign infantile mitochondrial myopathy that has material basis in homozygous or compound heterozygous mutation in the SURF1 gene on chromosome 9q34.2.

Associated genes (1):
- Surf1 (Surfeit 1): implicated, CEC (P{UAS-Surf1.RNAi}unspecified) PMID:30059502; CEC (P{UAS-Surf1.RNAi}unspecified) PMID:26489648; CEA (P{UAS-Surf1.RNAi}unspecified) PMID:30059502 | implicated via orthology, IEA based on SURF1 (Hsa)

Identifier: DOID:0070491
Synonyms: MC4DN1
Parent terms: is a autosomal recessive disease; is a COX deficiency, benign infantile mitochondrial myopathy
